Relations of Homo sapiens ZDHHC14 in MSigDB transcription factor motif sets, through Pathway Commons

ZDHHC14 has its expression controlled by EBF2; FOXA1; FOXO4; GTF3A; HLF; IRF7; LEF1; MAX; MAZ; MYC; NFIL3; NKX2-1; PAX4; SP3.